# miR-315-5p

Organism: Drosophila melanogaster
Source: TargetScan Fly 7.2
Method: predicted from conserved seed matches in 3' UTRs; 8mer sites are usually the strongest, then 7mer-m8 and 7mer-A1

Predicted targets whose best site is 7mer-a1 (108):
Abl ACXD baf blow Cf2 CG10505 CG11357 CG11456 CG11634 CG1172 CG12003 CG12531 CG12541 CG13055 CG14369 CG14615 CG14882 CG1513 CG16779 CG2061 CG2611 CG30177 CG31016 CG32845 CG33098
CG33170 CG34316 CG42724 CG43732 CG43736 CG4374 CG45084 CG4629 CG5171 CG5466 CG6154 CG6293 CG6664 CG6923 CG7222 CG8298 CG9300 CG9467 CG9692 CG9698 ChT comm2 Corin Ddr dlg1
Dlish Dop2R dpr10 drk Efr EndoB Epac Ets98B fred gsb hb HDAC11 hig Hrb27C jdp lilli Liprin-gamma mamo msb1l mus302 Nbr Nin Nrk nyo OSCP1
Piezo pip POSH PpV puc REPTOR Rilpl Rim2 RpL27A rsh salr sd Sf3b6 sff Sfp77F shn sigmar Sin3A Skadu slpr smog spn-F Spt20 stg Suv3
tap Ten-a TP53INP Tpst Ubqn Usp47 Vajk1 ZnT86D

Predicted targets whose best site is 7mer-m8 (316):
CG18420, Fas1, Rap1, CG8861, mtgo, CG18336, IntS6, uif, CG7991, CG7556, vvl, CG5902, DIP-alpha, CG14454, nAChRalpha1, CG13594, CycY, CG42340, Br140, MRP, dnt, Rb97D, MTA1-like, E(bx), Rbfox1,
Got1, bol, so, CG18480, Rtnl1, JIL-1, CG10492, CG32195, dpr14, Bre1, OtopLa, CG13300, mspo, slbo, tey, zfh1, CG31323, beat-IIa, CG30015, l(3)04053, Psi, CG2162, AGO1, mAChR-A, Osi6,
KCNQ, Cipc, CG15628, tna, CG2865, CG44355, Fnta, MsR1, Pbgs, Glys, roq, Tet, Tdg, mbf1, Ykt6, CG13293, bif, CG31687, Hk, Rab2, dmpd, Spn47C, CG1764, MtnD, PCB,
Dpp10, Topors, nAChRalpha3, CG14826, CG7778, CG46244, CadN, Dop1R1, EndoA, pxb, NTPase, Rbcn-3B, CG12773, CG10979, Rab6, pch2, HDAC4, CG43060, CARPA, CG45546, CG8243, CG14669, CG8100, pcx, trv,
Imp, CG5742, Tektin-C, Dll, wry, GABA-B-R3, drn, Phb1, twin, DIP-kappa, kuz, Sirt2, Tes, CG6693, Upf2, Dyb, Zdhhc8, CG14763, CG1146, CG17385, S-Lap7, kmr, zip, AP-1mu, bon,
Sema1a, CG17841, CG34221, Ace, AP-2mu, CG4238, lap, stol, CG1888, Agpat2, Evi5, CG15498, Rab26, side-V, Hsp110, pre-lola-G, CG12617, mus312, zld, IP3K2, Snup, Snap24, tay, alpha-Est10, Lar,
CG14411, Su(z)2, nkd, Apc, CG32206, Snx3, 2mit, chinmo, jigr1, hzg, Zmynd8, Dhit, Dp1, Cph, fax, Herp, Usp7, CG32447, rno, CG30158, CG31688, Sec10, alpha-Man-Ia, Nrx-IV, CG7166,
Pde8, galla-1, CG33704, Hph, Kdm4A, B4, Teh2, Rgk2, Hip14, spin, crc, brat, grim, Tpl94D, Octbeta1R, CG6683, cpx, CG32815, CG5910, CG34204, CG46311, CG7408, CG43449, RhoGAPp190, CG13933,
ci, CG6424, Agpat1, CG43347, LTV1, Notum, CG1910, Proc-R, ckn, fru, MCU, Rph, nahoda, CalpB, CG34165, kcc, l(3)neo38, sky, ko, rictor, CG17290, pico, pod1, CG10962, chrb,
Dip-C, CG42613, aPKC, CG11406, eIF5B, CARPB, CG17724, Dok, CG33143, lin-28, eve, CG15543, CG42450, Pkd2, Reph, CG5850, Rich, dcma, Mapmodulin, caps, CCKLR-17D1, PDZ-GEF, CG32647, CG43739, Obp57a,
CG43737, Cortactin, CG4408, osy, Syt12, CG42307, CG15725, Klp10A, CG17786, CanA-14F, CG6978, CG13995, fkh, futsch, Dsp1, nes, CG7378, CG15278, CG15740, CG9132, comt, Drep1, Su(Tpl), CG7627, Not1,
Sap30, Pde9, Saf-B, CG1552, elB, FoxK, wge, CG4393, CG30148, CG10077, Mnr, Src64B, larp, rst, CG46314, rib, GPHR, UbcE2H, EloB, MESR3, unk, CG15756, mon2, Trf4-1, CG14736,
CG42238, Abi, CG8774, haf, Inx2, shep, CG3347, CG5181, Mur2B, Aptx, mv, CG14459, CG34175, Frq1, crb, mthl1

Predicted targets whose best site is 8mer (420):
5-HT1A Gr98a Tlk Trim9 CG42541 nuf FBXO11 orb Zip88E Elp5 CG32512 fid CG13579 pain slou GlyT Prosalpha4T2 Sh3beta HP1b Ca-Ma2d ATP7 east CG3793 jus Plc21C
CG12496 Tsp96F Flo2 sens-2 side-VIII CG45101 Mnn1 CG34155 CG3713 hep ytr 14-3-3zeta slo CG7650 mei-P26 CG32264 CG42346 unc-5 Fili 5-HT2B FASN2 Cam CG44837 csw Shaw
coro Pgant1 CG33096 Sytbeta Vps35 CG32219 luna DIP-epsilon Fur1 NaCP60E CG15465 CG42788 Rgk3 CG18659 CG10195 Mkk4 CG12912 Dscam1 CG10343 smg CG43066 jp CG17855 fra CG15312
CG32369 pins gogo CG3638 ena corto Acox57D-d GluClalpha dpr13 Pp2B-14D Atg13 CG10650 CG13676 xmas bab1 CG9098 Nmdar2 nemy unc-13-4A CG2082 CG10376 CG5004 CG42540 Karybeta3 hid
rho Smg5 CHES-1-like Rbp6 CG4511 nAChRbeta1 Mtl RalGPS EcR CG32333 Csp bma CG6765 CG34126 rdgB Crag CG8435 Hr39 olf413 Gug Fib Tsp26A Hipk Blimp-1 mbl
CG3662 dpr11 Nrt CG34347 Sox102F Eip93F CG44422 Galphao Mp lab CG43187 para DIP-beta jing Syt4 shakB Smurf dve tral Dscam2 dlp CG2993 beat-VI Hnf4 CG32544
bru3 Hr3 nAChRalpha7 CG46385 Pcl lmgB Kr kn CG16711 gammaCOP CG8475 S6k CASK CG15431 CG31522 CG4022 Axud1 CG4452 CG13723 Vang Fcp1 DCP2 Pkc53E Frl Mical
CG9932 VGlut CG18265 dsd Grip84 Gclc CG12535 ths lov RSG7 Taf13 Lam robo3 CG32700 dpr6 Ptp61F Asator CG5662 ps NfI CG31191 CG2258 lmgA Snoo CG10357
Nckx30C CG3556 ttv SuUR how CG31952 Sik3 CG32137 Glut4EF dos beat-Ia Octalpha2R Atg17 Rnf146 CG13739 CG9368 CG10000 jim CG9795 Crtc GluRIB CG10543 CG42361 Ntan1 CkIIbeta
sm AdipoR jeb Ten-m l(1)G0469 Msp300 Ppcs sqa Myc CG46320 ttk Axn pum tank peb Nlg2 Gbeta13F CG43829 CG42813 pb CG13743 CG42260 salm CG12121 Sdc
disp SCAR cola kek5 Tao CG34276 CG31760 CG43402 CG32809 CG30419 Tnks Gyc76C s-cup Ptx1 Fmr1 Sh CG9760 eag Cp190 dsf sqd CG5521 Tk Kul Rbp
hbt bgcn CG12769 CG2269 trio CG11638 simj CG6006 yellow-f ZnT63C CG43902 wech side Naa15-16 ITP Pde6 Bx robo1 CG42637 sick mxt spg CG42710 homer cert
mid CG13954 CG12594 Chd64 ct CG14591 Trf2 br fz OtopLc Pink1 heph SKIP Nop17l CG32085 Ssdp ens Bsg CNMaR CG32066 Glut1 Larp4B CG31140 cwo Syn2
beat-Ic scrt promL CG46321 lqf MYPT-75D Cip4 kek6 CG12768 CG11050 MetRS-m CG10384 garz gish Ypel wupA C3G Nazo htt fab1 lms Syp Shal Eip63E Atx2
fend Sec71 Eip78C Kdsr plx nej CG34377 Spn31A CG12071 Lamtor1 CG15236 Rdl l(3)72Dn mura Ucp4A Amun PKD heix tyf fz2 Ggamma30A BuGZ hth CG43291 eIF3g2
CG32756 sba CG42324 Deaf1 CG4328 Mtmr6 Nos CG34354 CG45075 cno Mbs faf CG3420 CG45544 PIP5K59B Cka Roc1a Arpc3A yrt trh H heca Tbc1d22 eIF4EHP uzip
NetB sif esn Pgant5 Galphaq CG12576 pros dao tei ebo Lmpt Ack-like NAT1 Sgf11 CG2217 mahe CG42700 Msh6 beat-IIIc Syb
